# hyp10

Organism: Caenorhabditis elegans
Source: WormBase anatomy annotations

Tail ventral hypodermis

Genes expressed here (63):
- ace-2 (Carboxylic ester hydrolase): WBPaper00006040
- apl-1 (Amyloid-beta-like protein): WBPaper00037623
- bli-1 (Cuticle collagen bli-1): WBPaper00066976
- blmp-1 (B lymphocyte-induced maturation protein 1 homolog): WBPaper00038232 | enriched, WBPaper00065841
- cdc-42 (Cell division control protein 42 homolog): WBPaper00053971
- cdh-3 (Cadherin-3): WBPaper00002636 | enriched, WBPaper00065841
- ceh-14 (LIM/homeobox protein ceh-14): WBPaper00004435
- ceh-88 (Homeobox domain-containing protein): WBPaper00029055
- cki-1 (Cyclin-dependent kinase inhibitor 1): WBPaper00029059
- cpz-1 (Cathepsin Z-1): uncertain, WBPaper00006379
- cri-2 (Putative metalloproteinase inhibitor tag-225): WBPaper00031003
- cut-6 (Cuticlin-6): WBPaper00006072
- daf-3 (Smad protein daf-3): WBPaper00002915
- daf-4 (Cell surface receptor daf-4;Serine/threonine-protein kinase receptor;receptor protein serine/threonine kinase): WBPaper00002915; WBPaper00038232
- dmd-10 (Doublesex- and mab-3-related transcription factor dmd-10): uncertain, WBPaper00029055
- dmd-3 (Doublesex- and mab-3-related transcription factor dmd-3): WBPaper00031953
- dpy-7 (Cuticle collagen dpy-7): WBPaper00002736
- elt-3 (Transcription factor elt-3): WBPaper00003515
- glb-1 (Globin-like protein): uncertain, WBPaper00032254
- glp-1 (glp-1/Notch intracellular domain): uncertain, WBPaper00002070
- grl-26 (Ground-like domain-containing protein): WBPaper00066976
- hpl-1 (Chromobox protein homolog hpl-1): WBPaper00028349
- inx-11 (Innexin;Innexin-11): WBPaper00005286
- itr-1 (Inositol 1,4,5-trisphosphate receptor itr-1): WBPaper00003693
- lin-29 (C2H2-type domain-containing protein;Zinc finger transcription factor lin-29): WBPaper00002521
- lin-44 (Abnormal cell lineage protein 44): WBPaper00002293; WBPaper00028436; WBPaper00038522; 2 more
- lon-2 (LONg): uncertain, WBPaper00029002
- lon-3 (Cuticle collagen lon-3): WBPaper00005272
- mab-23 (DM domain-containing protein mab-23): WBPaper00005463
- mfb-1 (F-box domain-containing protein): WBPaper00024548
- mir-57 (ncRNA): WBPaper00032329; WBPaper00037133
- mlt-10 (Molting protein mlt-10): WBPaper00026763; WBPaper00036066
- mlt-8 (uncharacterized protein): WBPaper00026763 | enriched, WBPaper00065841
- mom-2 (Protein mom-2): WBPaper00045644
- nas-33 (Zinc metalloproteinase nas-33): WBPaper00035910
- nas-36 (Zinc metalloproteinase nas-36): WBPaper00024242
- nas-37 (Zinc metalloproteinase nas-37): WBPaper00024242
- nas-7 (Zinc metalloproteinase nas-7): enriched, WBPaper00065841 | uncertain, WBPaper00035910
- ndg-4 (Nose resistant-to-fluoxetine protein N-terminal domain-containing protein): uncertain, WBPaper00003655
- nhr-206 (Nuclear receptor): WBPaper00036257
- nhr-208 (Nuclear Hormone Receptor family): WBPaper00036257
- nhr-25 (Nuclear hormone receptor family member nhr-25): WBPaper00038232 | enriched, WBPaper00065841 | uncertain, WBPaper00004124
- nhr-41 (Nuclear Hormone Receptor family;Nuclear hormone receptor E75;Nuclear receptor): WBPaper00006412
- nrf-6 (Nose resistant to fluoxetine protein 6): uncertain, WBPaper00003655
- peb-1 (FLYWCH-type zinc finger-containing protein peb-1): WBPaper00004526
- php-3 (Homeobox protein php-3): uncertain, WBPaper00038232
- psa-3 (Transcriptional coregulator psa-3): WBPaper00027741
- qua-1 (Protein qua-1): WBPaper00026763; WBPaper00027129 | enriched, WBPaper00065841
- rncs-1 (ncRNA): WBPaper00032126
- sem-4 (Spalt-like protein sem-4): WBPaper00004300
- smf-3 (NRAMP-like transporter smf-3): WBPaper00035485
- smoc-1 (Thyroglobulin type-1 domain-containing protein): WBPaper00055882
- smp-1 (Sema domain-containing protein;Semaphorin-1A): WBPaper00005258
- sur-5 (Acetoacetyl-CoA synthetase): WBPaper00003142
- ttr-11 (Transthyretin-like family protein): WBPaper00055000
- unc-115 (Actin-binding lim zn-finger protein limatin involved in axon guidance): uncertain, WBPaper00003196
- unc-73 (CRAL-TRIO domain-containing protein;DH domain-containing protein;Rho guanine nucleotide exchange factor 26;Triple functional domain protein): WBPaper00003027
- vab-7 (Homeobox protein vab-7): WBPaper00005153
- vha-17 (V-type proton ATPase subunit e): WBPaper00026591
- wrt-1 (Warthog protein 1 N-product): WBPaper00003717
- wrt-4 (Warthog protein 4 N-product): WBPaper00003717
- wrt-8 (Warthog protein 8 N-product): WBPaper00003717
- Y18D10A.23 (Amino acid transporter transmembrane domain-containing protein): uncertain, WBPaper00005281

Genes expressed here: WBPaper00032329 (22):
mir-245, mir-231, mir-47, mir-42, mir-241, mir-71, mir-237, mir-35, mir-46, mir-79, mir-785, let-7, mir-238, mir-230, lin-4, mir-359, mir-235, mir-53, mir-41, mir-788, mir-44, mir-84

Genes expressed here: WBPaper00005281 (5):
- nud-2 (Protein nud-2)
- btbd-10 (BTB domain-containing protein)
- R09A8.5 (Protein TEX261)
- tmem-184 (Transmembrane protein 184B)
- H10E21.1 (Transposase)

Genes expressed here: WBPaper00038232 (8):
sma-3 inx-13 arl-1 lit-1 vav-1 ubc-12 nob-1 inx-12

Genes expressed here: enriched, WBPaper00065841 (194):
aagr-4, abch-1, abcx-1, abu-12, abu-13, acn-1, acs-3, agmo-1, atf-2, atf-8, B0393.5, B0403.5, bed-3, bus-10, bus-24, C01B10.11, C05D9.4, C06E7.4, C06G1.1, C07E3.10, C08G9.2, C11H1.5, C11H1.9, C15F1.2, C16B8.2,
C18D11.1, C26B9.3, C30G12.4, C34C12.6, C35A11.2, C36B7.5, C49H3.16, C52G5.2, ceh-30, ceh-43, che-14, col-105, col-109, col-111, col-113, col-14, col-154, col-173, col-174, col-177, col-186, col-33, col-34, col-48, col-61,
col-68, col-69, col-89, col-97, cpg-22, cpg-23, cpn-2, cuti-1, cutl-17, cutl-20, cutl-21, cutl-24, cutl-28, cutl-29, cutl-4, cutl-8, cutl-9, daf-6, dbd-14, dbd-15, dbd-5, dbd-7, dbd-8, dbd-9, dex-1,
dhs-16, dhs-5, dpy-13, dpy-31, dyf-4, eat-20, elf-1, F01D5.6, F10D11.6, F18E9.4, F32D8.7, F33A8.7, F33D4.6, F36H1.11, F39D8.3, F44E2.4, F46G11.2, F56B3.2, F56D3.1, F57F5.3, F57G12.2, F58E6.13, F59F5.7, fshr-1, grd-12,
grd-16, grh-1, grl-12, grl-18, H03E18.1, H10E21.4, hhat-1, hil-7, hpo-36, igcm-1, jud-4, K02G10.15, K03H9.3, K12G11.6, let-4, let-653, lgc-21, lgc-27, lin-26, lin-42, lipl-6, lips-3, lips-7, lips-9, lon-8,
lpr-1, lpr-3, lpr-4, lpr-5, lpr-6, ltd-1, M03E7.2, M03F4.6, mab-7, mam-5, mam-8, mboa-1, mlt-9, mltn-13, mua-3, nas-13, noah-2, nsy-4, oac-46, paqr-3, phlp-2, pqn-35, ptr-1, ptr-10, ptr-15,
ptr-16, ptr-17, ptr-18, ptr-2, ptr-4, pugs-4, R02E4.3, R03H10.2, R05G9R.1, R07E5.4, R08A2.5, R102.11, ram-5, rig-4, sem-2, spi-1, spp-13, sqt-3, sru-27, suro-1, T06D8.10, T13C2.2, T16G1.2, T17H7.7, T19A5.3,
T19B10.2, txdc-12.1, W02F12.8, W06A11.1, W09G12.10, wrt-6, Y105E8A.13, Y18H1A.9, Y32G9B.1, Y38H6A.5, Y45F10D.14, Y46G5A.29, Y48G8AL.12, Y48G8AL.16, Y53F4B.27, Y54F10AM.6, Y71G12B.25, ZK154.1, ZK84.1

Identifier: WBbt:0004378
Parent terms: is a hypodermal cell; is a syncytium; part of tail hypodermis
